# Fibroblast, Lung, Non-Small Cell Lung Cancer

Organism: Homo sapiens
Source: CellMarker 2.0
Tissue: Lung
Condition: Non-Small Cell Lung Cancer

Marker genes (7):
- CD163 (CD163 molecule): experiment (PMID 32405060)
- COL1A1 (collagen type I alpha 1 chain): experiment (PMID 32405060)
- IL6 (interleukin 6): experiment (PMID 32405060)
- PTPRC (protein tyrosine phosphatase receptor type C): experiment (PMID 32405060)
- S100A8 (S100 calcium binding protein A8): experiment (PMID 32405060)
- S100A9 (S100 calcium binding protein A9): experiment (PMID 32405060)
- THY1 (Thy-1 cell surface antigen): reported as CD90; experiment (PMID 32405060)

Cell Ontology: CL:0000057
Papers: A single-cell and single-nucleus RNA-Seq toolbox for fresh and frozen human tumors. Nature medicine 2020 (PMID 32405060)
